Set: Overnutrition (part 2 of 2)
Species: Homo sapiens
Database: Harmonizome dataset DISEASES Text-mining Gene-Disease Association Evidence Scores 2025
Description: Updated outdated UMLS CUI. (Human Disease Ontology, DOID_654)
Set type: disease
Association: gene-disease associations from automated text-mining of biomedical literature
Measurement: association by text-mining

Genes, continued:
TYMS, GPS2, GSTM3, TXNDC9, PKHD1, PLD1, GPR78, PAPPA2, CRTC1, BAD, IL24, ADRA1B, EFEMP1, ANK2, CPB1, SOX17, NFIA, STAMBP, ACAD11, DHRS9, HRG, RNASE2, ADH1C, JAG2, SLPI,
APOC4, IL13RA1, FLNC, NPHP1, ATP5IF1, H1-5, GRK4, OCA2, ALDH6A1, RAD51, C1R, SLC18A3, PIK3R3, GPR17, NCEH1, UNK, KDM4A, CYSLTR1, NLRC5, AS3MT, WDR20, SELENBP1, RGS16, FRS2, NDUFV1,
CYP4F3, ACOT13, DPT, SDHD, DEGS2, LTB, ATP5MC1, PTPN6, HEY2, RCAN2, PRNP, SETD1A, RNASE3, YME1L1, NDUFS1, HLA-DRA, TOX3, CKMT1A, ENTPD8, IL36RN, INPP5E, LPGAT1, CELA1, XCL1, C1QC,
TUBGCP5, P2RY13, DHODH, LDHC, APOBEC1, RTL1, PHC3, RPE65, AKR1C1, ERN2, CUL4B, TNFRSF13C, ADIG, ETFDH, FCER1G, NFKBIZ, CSNK2A2, POR, HIF1AN, DPP8, GPR61, FZD2, SH2D3C, CCDC92, GPR83,
MYH9, VAV1, S100A1, TTPA, HMBS, CPA4, DGKD, GABPA, S1PR5, USP7, P4HTM, PHLPP2, MARK2, ENTPD3, AMHR2, UTS2, CSK, KLK7, CAGE1, SLC16A9, EEF2K, RSAD2, DLAT, BACE2, INHBE,
SRSF1, GAS1, PPM1L, HKDC1, POU1F1, CREB5, ADH4, LATS1, MVD, ARID2, MYH3, GSDMB, P2RX4, SULT1C3, PDE10A, JMJD1C, AGL, TAB2, DISC1, WARS2, STC2, ARRDC4, SYCP3, PIK3R5, ASCL1,
KDM5C, SEMA3B, SENP1, GYPA, VDAC2, DUSP3, RACK1, SELENOI, TP53BP1, AGRN, OSMR, GBE1, STMN1, PSMB8, UGP2, SEMA6A, PARP2, PANK1, TOLLIP, TNFRSF18, PROK1, HSPB7, NCR2, ITIH5, SLC26A6,
ICOSLG, BCL2L2, RALY, TRAF1, THBS4, SLC17A3, EIF2S3, TLN1, SHOX, HSD17B10, COL15A1, TJP3, VAMP8, CRLS1, BCL11A, CBLL1, CACNA1H, OR6Y1, SLC45A2, SERBP1, PPM1B, PROS1, FCGRT, CACNA1E, UQCRFS1,
KCND3, PPA2, AHI1, NR2F1, OPRD1, SUMO2, ECI2, ILRUN, OSCAR, GDF10, PDK3, CREG1, EIF4B, CLTRN, ATXN3L, PLAC8, PLD2, COX6A2, RHBDF2, TFDP3, TRPC4, RRAGB, ECI1, COL9A1, SLC29A1,
LYPLA1, KCNE1, TMEM119, SEL1L, CERS3, CELF1, GJA4, NDUFS2, BLOC1S1, MAP2K7, SMURF1, BUB1B, PNPLA5, MDK, LGALS9C, CD200R1, IL36R, FHL2, MYCN, GTPBP4, ITK, LRP1B, GPR12, DACT3, WNK1,
EIF4A2, SELENOK, GFM1, FZD1, MCOLN1, AKR1C2, CDA, IFNL2, HES1, ALDH3A2, CPA3, KCNJ5, GABBR2, SH2B2, PGRMC1, IFNGR2, NADSYN1, UHRF1, SCLT1, BMP5, SLC2A14, SCG3, HSPB6, RASD1, SLC25A4,
SLC17A7, DPYD, PTAFR, ARSL, TNNT1, S100A10, TUBB, BAG3, LPAR2, ANK3, COXFA4, LRRC8A, S1PR4, NOXA1, NTHL1, APOF, TRIM21, GSTO1, CHRNB4, DDB1, HAAO, ATP5PO, NQO2, TRA2B, VAMP3,
EIF4A1, MAN2C1, LGALS9B, TNXB, IREB2, FNIP1, SLC37A4, CD48, TMPRSS6, RNLS, PCTP, EPHB2, ATXN3, ACER1, ECHDC1, PTPRE, NIPA2, SMIM20, SERPIND1, SPTB, PDZK1, CSNK1D, NIPA1, GJD2, SLC34A1,
HTN3, BANF1, ENPP7, AMY1A, SHANK3, ACSBG2, FOLR1, GPR6, ACR, P2RX3, IL13RA2, CLEC11A, KSR1, TNNI1, IFIT3, NPHP4, NSUN2, CNDP2, HSD3B7, ATP7B, SLC4A4, TMBIM4, GLRX2, MAFG, CHDH,
INSM2, NTRK3, TBX6, SLC2A7, CPEB1, UBD, PFN1, HACD2, ITIH3, MSN, ZFP57, NGDN, COL8A1, PDE7B, CSRP3, PHIP, HNRNPU, SYTL4, EID1, H2AZ1, TCF15, ATP1B1, NOXO1, NUAK2, SEMA3C,
AGO1, GABRA5, TCHH, SRSF2, AURKB, LRP10, CLEC4M, MYL12B, CEPT1, CDK9, PPP2CA, STING1, SLC52A2, CSNK1A1, ONECUT2, NLRP2, BCL10, PRRX1, CHRM2, CHPT1, DLD, ARHGDIA, TMSB4X, GNA15, PHEX,
KAT8, LRG1, TRIM8, CTSA, GABRG3, UBE2I, DNM1, SRA1, ALPK2, PEX5, TF, PDHX, EDN2, KCNJ1, FOXC1, BRDT, HSF1, TRPM4, RDH10, SSTR2, SMARCD3, SLC26A3, HCN4, PPP3CA, EIF4EBP2,
SLC22A6, AIRE, OAS2, NCOA4, PLCE1, MTHFD1L, AHNAK, MBD2, SLC25A18, MASP2, ACKR4, COL5A2, COL5A3, RNH1, SMPDL3B, TOMM70, CFI, TM7SF2, GLA, OBP2A, CRHBP, MAP2, PMP2, CSAD, PPP1R12A,
TRAF3IP2, EHD2, AKR1D1, PACC1, F2RL3, ALAS1, HLA-E, LOC102723407, FITM1, COL12A1, GABRA2, LARS2, STS, FBP2, HDAC10, RHOG, NPB, UBE2K, PGAM5, DOT1L, PNLIPRP1, COL14A1, PLXND1, SULT1A2, ATXN2L,
ROBO1, LYRM1, TOM1, CDH11, P2RX2, ACOT12, TFR2, CISD2, BTG2, SYT7, ADORA3, PNP, RAD50, C1QTNF4, F2RL1, CAMK2B, STARD4, EFS, TNNT3, CRYAB, IL12RB1, GOT1, RND3, SECISBP2, HUWE1,
SUZ12, MASP1, CTNNA3, ECE2, PISD, TULP2, FLOT1, BTC, AGTRAP, NDC80, STX17, MRGPRD, PHF6, CAMK2D, ETFA, ACOT7, SELENOT, PPID, SCO2, HTRA2, IFT81, GSTA3, OXSM, WFIKKN2, NCK1,
NOS1AP, PAX5, SEMA4F, ASL, SCNN1B, GRM2, ACSS3, SDS, DEFA5, DVL2, MCM6, SOCS6, CHST8, HSD17B6, HSD17B11, SLC7A8, OR4P4, SSTR5, NDUFS8, AMY1C, S100G, SIGIRR, LPAR6, PITX1, LVRN,
USF2, FABP9, PGP, HTN1, EEA1, PLAG1, KMT2D, TAAR5, SPRED1, FEN1, GDE1, PRMT5, ASB4, SLC7A10, NID1, ATP10D, SCNN1A, CCDC28B, SSPN, MYLK, SDCBP, CELA3B, PLPP1, SERPINA5, ALDH1L1,
EPDR1, ETS2, AP3S2, SLC16A10, PPP1CB, SEPTIN9, OTC, EHD3, ELF3, SUCLG1, C4BPA, IP6K2, DIAPH1, GNA13, CCL23, DCSTAMP, MAP3K3, CACNB2, ALYREF, PGLYRP1, MAP3K13, CD82, DOK5, TECR, MACROH2A1,
CCP110, TRPM6, STEAP3, ZMPSTE24, NPBWR2, HOOK2, ALAD, ECM1, TLN2, SEMA3G, C2CD4B, TRIM54, ABCD3, RASGRF1, HECTD4, KLK1, COX7C, MSRB2, SLIT1, CNTNAP2, PYDC1, RGS5, SGPL1, PDE8B, DMP1,
PDE9A, P2RY14, NDUFA13, EN1, OR4S2, EIF2A, ARAF, LTB4R2, FXR1, CNTLN, SUFU, LRPPRC, LTC4S, GREM2, GRPR, NDUFA5, RPL27A, PTPRB, KDM4C, PCNT, ACTN2, AADAC, AUP1, SGCE, RAB23,
HTR5A, MAZ, TUBB2A, JMJD6, EPX, PZP, IFT140, ANGPT4, RGS8, YWHAE, PNMT, LETM1, HIBADH, LARS1, CCL3L1, WNK4, SEC13, UNC119, SERPINB4, FBF1, RAB5B, SNURF, TALDO1, SERTAD2, NSF,
SEC61A1, HHIP, FLNB, PNMA2, SRI, SEMA3D, DBT, SLC22A4, DDR2, OR51E1, ST6GAL1, NFATC2IP, POLG, ZNF569, CD1A, RXFP2, DNM2, KHDRBS1, ADAM8, CD3G, PTGFR, SLC5A12, PDLIM5, BTN1A1, ACP1,
SOCS4, RBMS1, LAMA4, MAEA, CTTN, SKOR1, CCR8, ZBTB7B, SAR1B, TCN1, UTRN, MLNR, SCNN1G, ACSM1, STK25, MARCHF5, MAPK6, AGXT2, KCNK9, NLRP7, CHD8, LGR6, FAM3A, DUSP4, ALKBH8,
SLC6A13, IKZF1, EPHA2, SC5D, SLC47A2, MGST1, LPAR4, TANK, AP1S2, ZBED3, A1CF, ATP1A1, COX10, PML, SPRY2, PARVB, SYT1, MS4A1, TMPRSS15, MYL9, SELENON, TEAD1, EGR3, MS4A2, UBE2S,
MED13L, ELAVL3, RAB4A, LOXL1, NPS, SMURF2, CRK, SCG5, CD46, RETREG1, CXADR, HNRNPK, NDUFB5, CNN1, ERO1B, JARID2, SCN9A, MTHFD2, BRD3, TICAM1, SPRY1, ALDOC, ALDH1B1, HOMER1, NUCLEOLIN,
SAA2-SAA4, HBG1, GSDME, SHANK2, CALB2, RHOT1, HCAR3, ZAP70, OAS3, RABEP2, TAGLN2, MARCO, KDSR, IFT80, GTPBP1, SND1, CAMKK1, CCL15, ICAM3, CDC25A, CR2, RPS6KA5, ZP3, PPRC1, TIMELESS,
LILRB2, E2F3, DCD, GNPTAB, TNFRSF13B, CYB5R3, BID, PDE11A, CLEC1B, CLCA1, ANKRD1, CSE1L, COL4A5, MIER1, MSX1, CCR10, IFT122, SNAP29, TUBB3, FMO1, CLDN11, TRPM3, DIO1, GLYAT, RDX,
SEMA4D, HOXC10, MACROD2, CTSZ, ZNRF3, IL17B, PLXNA2, ZNF436, CNOT1, NAT8, THOP1, AK2, ZFAND6, BACH2, ZCCHC4, COL4A4, AVPR1B, NOP53, IL3RA, MDFIC, SULT1A4, ZNF501, TMEM97, CCDC3, HOXB5,
SUGP1, MMP28, ATP8B1, CHGB, ZNF44, OR4C6, PCLAF, GAMT, DEFA1B, ARL3, GNPAT, TRAF4, DDX3X, ZNF629, RAB3A, AAK1, PPP2R1A, CREB3L1, WNT2B, NAT2, ZFP90, SRRT, JCHAIN, MEDAG, CYP3A7,
GYG1, IQGAP1, PRKAR2A, AQP12A, DCLK1, LIMK1, PIAS1, TCN2, KDM5A, ENSA, WEE1, TNFRSF14, WWOX, ADGRL3, ZC3H10, MT1A, HRK, TRIB2, UBASH3A, SCN1A, SLC5A3, TCF12, IFT52, SPON1, CDC25C,
USP8, IL17D, SLC25A25, CIRBP, KDM5B, EGFL6, RPS9, HPSE, HDGF, GRIK2, OAT, STOM, ATP2A3, MDM4, GPR183, WWP1, HTR1E, CTSH, P2RX1, NRL, ACRV1, ATP1A4, MFAP5, RRAD, UNC13B,
TMTC1, E2F4, GGT5, PTPRF, IRF2, CALM2, SORBS2, AIFM2, GGCX, PTPRJ, CDK8, STARD3, LMX1B, HCK, ADAM9, MED23, SLC8B1, MEPE, OXGR1, FZD4, TNRC6A, TOP2B, RPGR, IFITM1, RCOR1,
DDX3Y, HOXB13, NDUFA6, DDT, CHRNA2, ZMIZ1, ISX, DHTKD1, ZNF763, TAOK2, ACSF3, NENF, PBX1, ABCG4, ZNF77, TWSG1, SLC30A1, RNF43, AOPEP, DLL3, GNB1, NOVA1, NFKBIE, HCLS1, RGS11,
SCGB1A1, CDC20, PIEZO2, HIC1, KMT5A, FECH, SLC13A3, CSF3R, FBLN1, OLIG2, WIPI2, TBX2, RNASE1, HLA-DRB5, PLK4, HCFC1, CD247, PPP1R14A, GPR151, AKAP6, INSRR, ANO1, ZNF410, PRKCSH, CIART,
MAN1B1, SLC30A7, FAR1, AGXT, ANKRD55, ACY1, PHLDA2, PITRM1, CYLD, CC2D2A, PDE6B, MEIS1, ERCC2, CHRM1, A1BG, IER3, SLC6A1, HPR, MEOX2, JCAD, INF2, DAB2, TBXAS1, RSPO2, CCNB2,
BCAR1, CD52, UGT8, MAP3K12, VIL1, PMS1, TNFSF9, PEBP1, ANXA3, LTBP2, TRHDE, SEPHS2, KCNA1, ANGPTL5, FOLH1, ERLIN1, NRXN2, PRMT7, TRIM31, INSM1, P2RY11, KCNJ13, CD226, ITIH1, ATP1A2,
CD1B, CDC16, TXLNA, GATA5, KDM1B, ARR3, CTNNA1, LATS2, FBLN5, ASPH, PROC, SYNGAP1, TAFA5, RAB27B, NCOA6, FYCO1, SLC19A2, NDUFA2, PDHB, MAPK4, REST, GRM1, ABCA4, ALDH4A1, GRID1,
OTP, HOXA9, HESX1, NEK8, ANGPTL7, KCNE2, IL4I1, GPR4, IL27RA, TOX, TXNRD3, RDH5, TFF1, SLC1A1, ASXL1, CDK20, KIF7, ABHD4, CCNC, SLC23A1, CSMD1, RGS10, FCN1, TST, MAFK,
HAS1, PDE1B, FOXF1, PSG5, MKRN1, BTNL2, USP30, MMP24, ESX1, THRAP3, RXFP1, PAK1, CDK7, GSTK1, COX6A1, FXN, LCP1, SLC18A1, WDR5, NDUFAB1, DOK1, LGMN, MAPKAPK5, CGN, SBNO2,
ELMO1, SLC25A3, ID4, CD53, KCNK16, GOLGA2, PTPRS, HOXA11, ALDH9A1, MUC16, RFX1, SLC5A5, TOMM22, MFAP2, ATG2A, IFIT2, VAPB, ATP6V0D2, NPIPA1, NDUFV2, TFPI2, CELF4, ABCC5, TXNL4B, MST1,
AGPAT4, RBFOX2, ATP1A3, CRISP2, LTBP3, YIPF2, LHX3, COX6C, RAP1A, CD180, BMP8A, RTN4, ACMSD, FKBP8, FKBP1B, NLGN4X, EPHA6, MPC1L, DHRS3, COQ9, SPNS1, NPHP3, HRH4, FRK, ART1,
TMEM201, SLC24A4, FLOT2, NPSR1, LAMTOR5, ESS2, FCER1A, ITGB7, NTSR2, POU3F2, JPH2, MAFF, CYGB, COX6B1, DUSP8, ADAM19, SAMD4A, MBOAT2, TK2, MSLN, POLRMT, SCAF1, SRGN, ZUP1, ALKBH7,
PSAP, SGCZ, PLXNA4, ACOT9, NDUFA10, PLA2R1, SLC39A1, STARD8, PECR, TRMT10A, RBP7, CLEC16A, PPP1R9B, E2F2, STXBP3, C2, AQP6, TRPM2, MADCAM1, LAMC1, ACTG1, PPP1CC, ACSM2A, FOXJ1, SMARCA2,
CLDN12, ACSM2B, PI15, FOXL2, NDUFC2, PLB1, CNOT6L, UNG, UNC5B, PRH2, LSR, AZU1, GPR173, MYOZ1, B3GALNT1, ANKRD26, DLGAP2, FOXN1, VAV3, TEAD4, BPI, RGS18, ZFAT, ROBO2, C9orf72,
GDF7, GUCY1A1, MPC2, EPHA3, SPTBN1, MST1R, KIF17, MS4A6A, ATG4C, FSCN1, CACNA1B, ACOT8, TACR2, ADRA2C, PLA2G12A, CAPNS1, VPS4A, SLC25A11, RPL22, NRP2, YWHAB, RPS29, FCN3, PLP1, SLC2A13,
GAA, ATP5F1C, ERCC6, CACNA2D1, ACSM5, FAF2, SPN, CHAC1, ADTRP, SUOX, CHCHD3, BMPER, RASGRP1, GPR15, BDH2, GSTM4, PNPLA4, CNNM2, ADCY1, ADCY2, C8B, ZFPM2, AKR1A1, VANGL2, ISYNA1,
APOO, MAF1, SCARA5, TBC1D7, GJB6, AFF4, PPAN-P2RY11, ATOH1, ZNF664, ATR, SNAP47, C1QTNF2, HTRA1, KCTD10, EXT1, ZC3HC1, SALL1, STEAP1, KRT20, IMPDH2, AASS, KAT6A, LSAMP, BCL2L13, SLC4A1,
DAPK2, CSF2RA, SETMAR, CD22, SLC44A1, PRMT6, SMOC2, NDUFS7, CYC1, ADCY4, ILDR2, SLC6A11, ULK4, STOX1, PTPN7, ATG9A, SIX3, PTPRA, INSL6, ARL6, SORCS2, CCL14, MECOM, LONP2, SLC2A11,
CORT, EPB41, POLD1, PSPH, CTNND1, SMOX, REPIN1, SLC35B4, GPR27, H2BC1, EXOSC1, WNT9A, SPON2, KRT76, PDIA6, DEFB103A, SUMO4, HSDL2, BMX, ALOX15B, RHOB, SLCO4A1, USP2, MAML1, RGS17,
DHX9, USH2A, NDUFB9, UBE2N, CD6, CD248, RGS14, MAPK15, MOXD1, OTX2, CBY1, LIM2, COX8A, PKD2L1, KCTD17, IVD, OSBPL5, LTBP1, SLC12A5, PCCA, DYSF, ALKAL2, TNKS2, SYPL2, AK1,
TGM1, ANXA6, GPR21, IRF6, RTL10, ADAM28, CLCF1, SLC25A13, KIF3B, MRAS, PLOD2, MNX1, DRAM1, VDAC3, RO60, ITGA7, NUMBL, CAMKMT, SEC16A, GFRA1, DACH1, DMGDH, PLCB3, DSC3, ACOXL,
PAQR3, IFT54, GYPC, ADAM33, TBX19, CACNA1S, SLC12A8, PAF1, TMPRSS4, ARID1B, NR6A1, USP14, FOXE1, RGS19, MAGED1, MED15, CARD14, P2RY4, ADGRG1, SPARCL1, BMP10, ATP5PB, NEUROG1, MYL6, GABRA1,
SLC46A1, RGS21, MCIDAS, FZD7, IGBP1, FXR2, DOCK5, TNFRSF21, SULF2, RAD21, RHOC, ADH6, SLC30A5, PEX2, SYVN1, HTR3B, SH3BP5, HEYL, NID2, SLC23A2, DAB2IP, TCF7L1, SDHAF3, GGCT, FOXD3,
SMARCA5, LDHAL6B, DSP, ME3, DNAJC1, EFNA1, PLVAP, LRBA, NLK, AADAT, RGS12, TPMT, TIAM1, GSTM5, EXO1, DPP7, PRPH2, PLA2G4C, GALNT10, CD3D, ABCC9, SMOC1, SELENOH, ASTN2, ALDH3A1,
UBA1, NLGN1, RMDN3, DOCK2, FAAH2, C11orf65, GRIK5, IFT57, ACVRL1, RAB2A, GPR65, LRP4, WAS, EMCN, EXOC6, RDH12, ATP2B4, NFIX, CASQ1, MAP2K2, GYPB, SHC2, ATP5PD, ATP5F1E, TCAP,
SLC39A13, SLC15A2, FASTK, PLA2G4E, COL11A2, PABPC1, NUCB1, RPS5, VGLL1, CALM1, HNRNPD, NEK9, SLC34A3, CD14, TINF2, MARCHF1, DEPP1, AGPS, HOXA3, OR4M1, EPHB4, DPYSL2, SIGLEC5, SV2A, GPR158,
DAO, FAM107B, ATP5ME, CASQ2, DHH, CALHM1, TAGLN3, TRAF5, AKR1C4, TNFRSF17, DECR2, PRKG2, NRGN, COX17, NDUFA1, H2BC4, VAMP7, RPS19BP1, RASAL2, PIM2, GP9, SLC19A3, MOGAT3, DDR1, BHLHE22,
PGAM4, RYR3, BIK, PHYH, PRSS57, CARD8, BARD1, RDH16, TNNI2, ELAVL4, MSH3, H2BC5, APEH, ATRX, DKC1, IL12RB2, BARX1, NECTIN2, ETHE1, EEF1A2, TPSAB1, MVP, NADK2, HIPK2, GRK1,
GSTT2B, PAPSS2, MYOZ2, MICB, CENPV, KDM5D, NF2, SIX1, RGS20, ZBTB20, TNNC2, PARP9, METTL5, NSD1, PARN, NR2F6, SSTR1, NDRG1, TOP1, IARS1, GORASP2, CD79A, SEMA3F, RPL10A, TPCN1,
RAP1B, STX3, PELI1, UTY, DUSP28, TSC22D4, SLC5A10, VEZF1, TBX18, EFNB1, DEFA1, ZSCAN1, RAB7A, MZF1, SMARCD1, CEP83, FZD8, EXOC7, ZFP36L1, SOX18, MIOX, PTPN13, SLC19A1, MSRB3, AFF1,
COBL, CYB5R4, FAM3B, LAMA2, GGA1, CYFIP2, SNCG, NEDD8, OCRL, IFT38, LHB, RNF41, DUSP11, ISM1, PDE1C, OPLAH, ILF3, RGS13, HHAT, CIB1, CYP4B1, CCT4, HIVEP2, GPR88, GYG2,
WDR19, SH2D1B, FANCL, KLF1, GAB2, PRAP1, RAP2A, CD93, PEX7, APMAP, ADAM23, SGIP1, MYL4, EFNA3, CCNG1, SATB2, SLC17A8, MAML3, KDM2B, HTATIP2, SLC13A1, BAG1, PIN4, SBK1, ATOX1,
EXOC4, RAB1A, SPAM1, PTPRO, FOXK1, GOLM1, ITGB4, EXT2, MTA1, SLC5A9, KIF6, FGF12, ASCL2, OSBPL9, SCGN, CUL2, DAG1, XRCC5, COL9A3, TRIM24, LEPROTL1, NGEF, KCNA2, TP63, SEMA7A,
MMP15, GRM7, TRDN, NOTUM, EIF2AK1, TAS2R5, GAS7, CUL5, STXBP1, TAMM41, G3BP1, PDE7A, GRAP2, ANXA4, ADAMTSL3, TTC39B, SRM, CDKN2C, TAPBP, MARK3, HOPX, RGCC, SLC11A1, EHD1, LDHAL6A,
TUBA4A, RPL27, SLC25A37, EPHA4, INPP4B, PRM2, AK4, DNAJB11, ISCU, RTN3, MUC6, TRIM13, CNOT6, PPM1D, PAM, PSMB9, FERMT2, GRIA3, ZFAND3, TSC22D1, PSME3, PPT1, NEIL3, PIAS4, SULT1A3,
GNAI1, ADGRB3, LPCAT4, CD177, TP53INP2, CCNE2, CRX, CRLF2, RASAL1, WNT9B, USP6, RECK, STARD10, SLC22A9, CLCN2, CPPED1, ST3GAL4, CNGA1, ARC, SELENOV, DFFB, MAS1, HIPK3, KHSRP, KREMEN1,
CD1E, GLDC, KRTCAP3, OXA1L, SLC43A2, TMEM163, VAV2, GLYATL1, TNIP1, RPLP1, PEX19, CAMK1, CAPN3, MMP16, GADL1, NEU1, TAOK3, ITGA9, KLK6, NEDD9, DHX15, FZD9, BCAP31, NDUFB3, HES5,
FGL2, MTDH, PTGES3, MARCKS, IQCB1, TAX1BP1, GZMM, DUSP2, CDH23, PRSS8, KCTD1, CSTB, KLRC2, PAK4, IFNLR1, PRH1, METTL21C, ANKH, KIF24, MX2, CYP26C1, TBL1XR1, AFDN, CASTOR1, LDAH,
RPS13, C6, LAMTOR1, CD70, PGM1, TUBB4B, CUL4A, SRR, CLDN14, PLPPR3, NLGN2, RIN3, TICAM2, REEP5, SGCG, RPL11, WWP2, SPRED2, CYP2A7, CTNNA2, MATN1, ACBD7, NMRK2, LANCL2, TERF2,
PCOLCE, CHRD, BCL11B, PCIF1, TNFRSF8, LITAF, SELENOW, HS6ST1, SLC7A2, DYNC2H1, DUSP14, FCER2, SLC6A12, FHDC1, KRT17, MT1G, EHBP1, HOXC4, DAZL, CHAD, FBN2, CYP2A13, SLC5A6, PRKCH, CHST11,
CUX2, NPAS4, TPM2, SENP6, SLC30A4, SPTA1, LZTR1, PLEC, WDR35, GTF2IRD1, KLK11, C6orf15, RPL4, GRIN1, QSOX1, HLA-DPA1, KCNIP2, LRRC8B, FRMD6, PLCD1, PLA2G12B, STXBP5L, SLC44A4, HEPH, GJB2,
CDH3, HLF, FGFRL1, RPS3, BNC2, GPR31, FOXP4, TTI1, LGALS2, SCARF1, INHA, NUMB, GRM8, PLA2G15, TMEM216, SAV1, FN3K, FOXD1, ATP5MG, EED, EMP1, NLRP4, GSS, SHROOM3, TRARG1,
PVR, KRT10, ACKR5, PNPT1, CDX1, CALCB, PCCB, GPCPD1, CHRNA4, ADARB1, PBK, NXN, CSNK2B, NDUFB2, CDK5R1, BHMT2, SLC44A2, MPEG1, NEO1, RPS27A, IFI30, GGH, ACAD9, GRM4, GANAB,
SPNS2, DYNLL1, MUC13, TFAP2C, AMACR, COL16A1, GNL3, OR2Y1, MTFP1, NFIC, PRDM4, FHIT, PTPN9, RHD, NDST1, FUCA1, MBNL1, BST2, TUBA1B, HS6ST3, ZNF274, KLK2, ADARB2, CAB39L, ATG4D,
NEUROG2, SGK3, SMN1, INHBC, SDHAF2, CLTC, CLEC3B, GET1, GRIK1, NDUFA8, SLC39A6, GREB1, LSP1, MIGA2, PHF8, KRT1, NPTX2, CCBE1, FDX1, COL6A6, KCNA4, ERH, CKAP2, IFI44, FAT4,
ETV4, WWTR1, ZNF467, KLHL32, SQOR, ITCH, CENPF, SLC5A7, GNAI2, MAX, LAMA1, GPR146, ABCB5, DENND1B, TPK1, SOX11, GDF6, NTM, NECTIN1, SMYD3, XPNPEP2, SLC6A15, WDFY3, CELSR1, CDC25B,
FAM3C, ARHGEF7, ST13, MS4A3, PIM3, CAVIN2, KCNN2, DOC2B, MPL, LRRC8D, PEX6, CITED4, SLC25A31, RPIA, CHD4, TPCN2, FBLN2, IZUMO1, COX7A2, MYOC, DPP3, NLGN3, MGRN1, INPP5K, SUCO,
MSI1, ACTG2, HACD1, PALLD, SCRIB, NDE1, MAML2, ABCC6, MYBL2, PPM1A, CNTN4, MRC2, H2BC15, ERMAP, CD244, CEP350, CASS4, SCN2A, AP1G1, GM2A, DSC2, TAF1, AMDHD1, NDUFA3, CNOT3,
INMT, GNB5, AWAT2, GNPDA1, CEACAM6, PHLDA1, MICU2, SHKBP1, CBLN1, UQCC1, ADI1, ASIC3, APH1A, H2BC9, PAXIP1, CYSLTR2, CEBPE, MID1IP1, SLC39A7, MFAP4, OSBPL3, HOMER2, CLDN8, H2BC3, SERPINB3,
IL21R, DAPK3, PIAS3, SLC16A6, GAN, CRBN, RING1, USP9X, FANCB, CHRNA1, KIAA0753, BRWD3, KCTD8, ADGRG3, ROS1, B9D2, PREB, LY75, CDCP1, VPS26A, ARHGEF11, FLII, MADD, CNOT7, LAMB1,
PPA1, LIN7C, TTBK2, VAPA, HTR4, CDR2, BTN3A2, INO80E, H2BC12, ZP4, LY75-CD302, TAL1, NXPH1, PLN, H2BC18, RYK, KDM4D, PIP4K2B, DDX5, MSRB1, IFI27, SGCD, RRAS, ARHGEF3, TUBB2B,
ACTN1, KLHL42, DBN1, NOVA2, SLC22A13, DCDC2, ATG9B, APOBEC3C, OR51E2, PDXDC1, LCN1, GNA14, ALAS2, TSHZ1, OLIG1, HOXC6, ITLN2, SMC3, CNMD, PLA2G3, SLC35F3, HOXA2, EWSR1, APOL6, NELL1,
GJB1, MCF2L, TBL1Y, TRIM3, SDF2L1, EHF, MYCL, ANKRD11, KCNJ3, SCG2, KLF16, PRKCG, GPR139, ITGAD, CRISPLD2, RIMS2, HSPB8, UQCR10, SMTN, DNM3, HABP2, IL36A, TLE1, KYAT3, EMX1,
FCN2, CLCN3, MMP25, TLE7, PREX1, KCNJ6, RNF213, SYNJ2, ITGB6, HK3, GRM3, IL17RD, ZNF638, FGGY, GBP5, H2BC13, CPN1, LIAS, MAP3K10, CLTCL1, PSMD6, SLC20A1, OASL, ARF4, RAB34,
PDXK, OTUB1, DNAH10, MPZL2, ITPK1, PTGER2, PPP1R10, PHKA2, PELI3, CFAP126, PXYLP1, P2RX6, TMEM182, NDUFS5, MRS2, ADGRB1, XRN1, EMD, THNSL2, RPS21, GNA11, UQCRH, CBR3, SLC2A10, PDE1A,
GPSM1, HOXC13, TUBA1C, LHX2, DLX2, GALM, CPLX1, FAH, SERPINB5, PFN4, ITGB5, CORO1A, MYRF, SLC67A1, RALGDS, PPP4C, NLN, TAAR9, AMIGO1, CSF2RB, PLS1, STXBP5, ATP5F1D, COL9A2, MKNK1,
HTR1F, GCM1, EIF3H, DEPDC5, B4GALT5, CHRDL1, SLC39A9, LSM2, PPP1R15B, NPNT, NIN, PRMT2, PDE2A, IRX2, ATF7, DDX17, TUBA1A, PFN3, TBPL1, PAQR7, FAF1, ERAP1, R3HDML, ADAMTS12, MAP3K4,
ZBTB38, LILRB4, HAPLN1, OPCML, IL21, NFYA, IZUMO1R, DYNLT1, GRIA4, IMMP2L, ADCY7, NEK2, PARP4, KIF11, SPDEF, PNPLA1, GPR37, STN1, TAAR2, ZNF143, RPRM, PRG2, MPP3, RYBP, KLF12,
ASIC2, H2BC14, CDH15, CHRM4, CD8B, TXNDC12, UBE2C, RAB14, SLCO3A1, SYNJ1, OPN3, H2BC17, MT1X, RNF145, LHX1, LGALS8, NEB, SYNPO2L, HES6, PIGC, GPM6A, ADD3, MTLN, DYNC1I2, IFT46,
PEX11G, RRP8, SLC4A2, CBX8, TOMM7, DERL3, CHD1, ADAMTSL5, STMN2, LAT, EN2, RNF39, PRELP, FBXL2, BTN3A3, F12, GALK1, SSU72, METTL15, PEX3, GAPDHS, ZSWIM2, ATP2B2, ABI3, SPOP,
MALT1, ACSM4, RCC1, EIF3F, ARID5A, LDHD, AOAH, KLC1, DMRT2, ALDH5A1, MTUS1, MRAP, ALPK1, THEM4, GSX1, ABHD16A, MCCC2, BTLA, PDE6D, COL4A6, RPH3AL, PDE4C, PLPPR4, MYMK, MYCBP2,
ESYT3, PADI2, TENM2, SLCO4C1, CAD, OSBPL2, AKAP12, LIPM, B4GALT6, ERRFI1, H2BC11, RAPGEF1, TAAR6, ATP6V0A2, DUSP22, FTSJ1, RBM3, NINJ1, DPEP1, CXCL17, GGA3, TMEM258, C8A, KDM2A, BTNL3,
MAP4K3, PLP2, SLC30A9, KHDRBS3, OR7D4, SLC1A4, ADGRG6, PTPN5, ORMDL1, PARP10, ATF1, CFAP20, HIBCH, LRRC8C, MAP3K14, GSDMC, GABBR1, TNP1, PAOX, CRELD2, SH3RF1, FGD1, ZYX, SEC62, PANK3,
SIAH1, SIAH2, CLEC4C, OTUB2, NGB, UBB, HARS2, AGPAT5, SLC43A1, SLC16A13, HSPA12A, H1-2, H2BW1, GPR68, BRD7, SEC24B, MED14, NRN1, LTBP4, ASZ1, CDKL5, ADD2, H2BW2, SSX2IP, RPL7,
NDUFA12, SP100, DLG2, XPA, PBX4, PLK2, PACS1, ST14, BAZ1B, CFHR1, MARCHF8, APOL3, UROD, TNFSF13, MYLK3, RAN, BTN2A1, EPS15, GALNT3, STX6, FOLR3, CYB5R2, NDRG4, CRYM, ACER3,
CYTH3, ZDHHC23, SORCS3, ESPN, DUSP16, RAB35, CLPTM1L, HGS, NRTN, CTHRC1, RFK, ST3GAL5, PRDM9, COL6A5, PSMB10, SLC25A22, ACAD8, ITIH2, MS4A4A, ACTRT2, THSD7A, MNDA, GRIN3B, WFDC2, BTNL8,
ACSF2, CALD1, SGCA, NKX3-1, PELI2, GTF2I, PATJ, REG1A, CEP120, USP18, HSPA1L, DGKA, DIRAS3, WIPF1, PCDH11X, ARX, NSD2, H1-3, S100A11, BTN2A2, BAIAP2, LAT2, FABP12, CYB5R1, GGA2,
CBX5, PSMD4, CHMP2A, PIK3C2G, RNF5, WDR59, EIF6, TMEM120B, FA2H, MYO5A, PLAAT1, URI1, NOP2, GAB1, MYL7, PLXNA1, KCNMB1, TAS2R4, PEA15, IFRD1, FZD6, MXD3, UBR5, ATG4A, RHCE,
MPHOSPH9, CLIC4, DHPS, MCTP2, REEP2, IDH3B, MYO1G, TNFSF18, PTPRU, CNOT2, PDC, AUTS2, ROR2, ZNF217, GIT1, CSNK2A1, GPD1L, SUSD2, UNC13A, SLC2A4RG, SIX2, SOCS5, MKNK2, RTN4R, LILRB1,
IFT22, MARCHF6, FHL1, CMC2, FUT3, DNAJA1, AFMID, EIF4G2, FDXR, FAR2, DCP2, CTNS, IFI6, SLC17A4, MYH7B, COPS5, BUB1, RBM4, SERPINA10, ICA1, CYP2S1, PDCD6IP, FBXL19, SORBS3, IGLL5,
CREB3L2, NIPBL, LETMD1, ENPP3, NKX3-2, GJC1, PLD3, UBE2G2, PROM2, MTAP, SLC28A3, UBE2V1, TERF2IP, STRA8, DSG2, BICC1, MAG, FMO5, CCL16, FADS3, MAP1LC3C, CNTN1, CLDN15, BLCAP, PCDH15,
MIA3, TAS2R14, STK3, NEU3, ARMC5, BMERB1, PLA2G2F, EDA2R, UBE2L3, NDUFB7, SMDT1, COX15, ETFB, TRPS1, SLAMF7, LY6E, TWNK, CTSF, DUSP26, MELK, MAD1L1, USP25, AKAP5, CD300LG, PNPLA6,
ODF1, MECR, TRIM44, CD151, NKG7, SLC9A2, CLDN18, TGIF1, REG1B, CLMP, SSR1, SYNE2, EBF3, GALNT18, VAMP4, ATXN1, MNT, SAGE1, RALBP1, FANCC, SETD5, PSMA6, KCNJ10, GABRG1, LYPLA2,
AKAP13, PTPRT, CLSTN3, MCUR1, CEP89, CES4A, PSMB5, MRLN, HOXB8, MSI2, DPPA3, IL36B, SH3GLB1, KRT16, ALDH1L2, FNIP2, SFN, STARD5, ZPLD1, PLEKHM1, NSMF, LIMA1, PRR5L, NR2E1, VPS35,
ADAMTS14, IVL, SLC30A2, FOXL1, TTK, VPS52, SUN1, SLC30A3, SLFN12, SLC25A12, KCNQ5, TPSB2, HSD17B14, PTPN3, PPP1R3G, SARDH, EYS, SMARCA1, COL13A1, NFIB, SMPD4, OR4D2, PLA2G4B, PLA2G4D, DGKZ,
IKZF3, COQ2, ZDHHC4, REG4, OR2L13, TPT1, VPS13C, SNED1, CGA, MMP19, SDC2, ERAP2, GCDH, ELF5, WASL, B9D1, FATE1, EIF5, EEFSEC, SLC41A1, H1-8, NOBOX, BLVRB, PPL, RPLP2,
ATE1, PTTG1, PSME1, BLNK, WARS1, ARL13A, MAPKAPK3, RAD51C, EDIL3, CSPG4, PUM2, RNF2, SHB, HAS3, PLCD3, F13B, CAMTA1, TAS2R16, SLC16A8, OSGIN1, AIFM1, BRSK1, SFPQ, GRAMD2B, CDHR3,
ZC3H4, EPN2, DGKQ, TBCE, PTPRZ1, IPO8, PPP1R3E, PGM2, SLC9C1, PSMC4, DSG1, DNAL1, MYH8, PHF12, TMEM185A, RBM20, DST, BTNL9, STARD13, NCAPG, PORCN, HOXB1, CEP97, TUBB1, CLEC6A,
KLK4, PTK6, GPHN, TIA1, KYAT1, TGFB1I1, PSMD2, GPR45, EFNA2, CNTN5, RAB8B, EIF3C, NXF1, KANSL1, IL17RE, TACSTD2, C1QL4, GBP2, TSPOAP1, PTPMT1, CDH12, OGFOD1, DNASE2, FANCD2, FCGBP,
GDA, TAF8, EXOC3L2, KRR1, FAT2, UGGT1, CLSTN2, CRISP3, C7, NKAP, NDUFB10, USP19, ULK3, LCP2, HMMR, RPL30, SENP3, MUSK, ATP6V1H, SLC25A15, TAB3, ABHD15, AMOT, GBP1, NFYC,
ODF2, ZHX2, ADIRF, HYAL2, BTN3A1, BATF3, ATP5MC3, ESYT1, STT3A, ATRAID, SFTPC, MYO7A, ARHGDIB, TBC1D8, AHCYL2, ABAT, MXRA8, SERPINB10, CST7, LRRFIP1, THEM5, IQCK, MYH10, SNCAIP, PTDSS1,
TCIRG1, EMX2, PXMP2, IPO7, DPP6, RAB6A, AGAP2, CBX1, SPAG9, NCK2, PTK7, GABRA4, GMPR, QPCT, POU3F1, NAGS, NEXN, MBD4, RGMA, ELOB, COQ7, RDH11, IL1RAPL1, KAT6B, AFF3,
PLA2G4F, NDUFA11, KPNA2, B4GALT1, DTNBP1, ETV6, TNFAIP2, ARL2, UGDH, PTGR1, RIMS1, GTF3A, PGM3, KIAA0586, POU2F1, UCMA, KCNN1, ZNF746, CD7, ELF2, SSBP1, SATB1, PDSS1, TYMP, EPHA5,
C1QBP, PLGRKT, HVCN1, ARFIP2, SPIC, POU2AF1, PARD3, KDM7A, NEK4, SCN3A, ABCD2, HOXD13, CNTN2, EXOC3, SIGLEC7, TBR1, PAPOLA, KMT5C, MGST3, S100A7A, KIF22, QKI, CD160, LRRC8E, MLLT3,
UXT, TTC4, CARD16, ADAM30, CRLF1, TFEC, PCBP1, XKR6, PDSS2, GPC6, FEZF1, APRT, MPP2, SMARCD2, MED28, LAMA5, FMO4, MALRD1, ITGB8, ARFRP1, COL17A1, GRK6, CSTA, DMBT1, TRIM27,
DOCK6, ZBTB46, UPK3B, SRSF6, CPED1, EDAR, CUL7, STBD1, SLC24A5, FGF11, LRIG1, NLRP10, ARHGEF12, GPR26, CROCC, KALRN, PNPLA7, ZNF521, PLCL1, ZNF80, SLC24A3, MANBA, SLC25A47, SEMA6D, MCM3,
PAPOLG, MACO1, LCN8, UQCRB, KANSL3, DPF3, KIR2DL1, GIPC1, GRK3, BPIFB4, GCC1, NBEA, SUCLA2, CISD3, COX7B, UNC93B1, CLK1, PSMD9, RLN2, LCOR, COL8A2, NDUFS6, COX7A2L, TUBB6, DEXI,
KCNC1, SCN8A, LRCH4, TUBB4A, VASH1, DAZ1, NEFH, KAT7, SLC20A2, CMYA5, LMO3, GLCCI1, TCERG1L, SPTAN1, NAT10, IFNE, PRKX, GYPE, LAMC2, PLXDC2, PCLO, TRIP10, HERC5, ZKSCAN7, PSMA1,
GALE, SMARCB1, MUC20, PCYOX1, E2F8, ATP2B3, MAGI2, AHCYL1, ITGA3, EBF4, MAP3K9, RPS3A, TCP1, CARD10, LIPJ, MTF1, CYREN, SLC36A1, GNG7, ITPKB, HYAL1, CXXC5, IL22RA2, CD300E, TPTEP2-CSNK1E
